Organism: Caenorhabditis elegans
Source: WormBase anatomy annotations (part 2 of 2)

Genes expressed here: enriched, WBPaper00036375, continued:
C03A3.2, tpst-1, glb-6, par-6, sap-49, ZK177.2, daf-16, soc-2, ptb-1, R07E4.5, Y51B9A.9, lgg-2, nhr-22, ipla-2, cyk-3, nas-14, fce-1, C50F4.9, Y39E4B.6, dhs-14, rsp-5, tftc-3, atg-18, pbs-1, sex-1,
gly-6, spr-4, bah-1, slc-17.5, uig-1, tag-273, nkcc-1, cpna-5, W05H12.1, sup-37, nhr-41, rbm-5, C40H1.7, rgs-1, spr-3, eif-3.D, dpy-11, mdt-26, egl-23, alx-1, kin-4, gen-1, ebp-2, egl-13, sac-2,
cpl-1, zip-4, gmeb-1, cct-7, C02G6.1, F26A10.2, Y46E12BL.2, Y61A9LA.1, bris-1, drh-2, hxk-3, panl-3, gtnt-41, Y42H9AR.1, clh-1, mec-12, F19C7.8, K09F6.7, rfip-2, B0001.5, best-24, T07D4.2, cgef-1, jmjd-3.1, pct-1,
swip-10, meic-1, set-19, hacd-1, bet-2, dgk-5, pqn-65, R03H10.2, F38A5.2, capg-1, nhr-40, F23H12.5, nhr-105, nhr-34, tbc-10, trpp-9, rab-19, rhgf-2, mpz-1, F53B3.6, rrc-1, Y47D9A.1, ugt-16, F08C6.5, ccb-1,
F29B9.5, srfb-1, larp-5, K02C4.5, F57B9.1, spop-1, nhr-178, snpc-4, glb-29, szy-2, H12D21.10, acp-5, aars-2, glf-1, F20H11.1, elt-1, Y73C8B.1, hsp-6, sav-1, rbc-2, K11G12.6, tra-3, Y73B3A.20, gpa-7, lpr-3,
che-11, del-5, gei-4, Y37E11B.1, F56H1.3, let-413, D2007.2, ifg-1, wac-1.1, atln-2, fozi-1, ilys-4, F31A3.5, kvs-5, swan-2, atf-6, tlf-1, prg-2, tag-343, ZC477.3, ZK1055.6, hpo-10, Y75B7AR.1, daf-5, sqt-2,
icd-2, cdh-9, etr-1, unc-104, gar-3, M04F3.2, ugt-17, lin-33, egl-9, sax-2, F46B6.6, wdr-20, grd-1, C32D5.10, erp-44.1, serr-1, tmc-2, ZC449.1, siah-1, let-49, cbl-1, C09G9.1, T07A9.14, tex-2, atf-7,
lpr-6, sqv-5, C32D5.12, F56D3.1, K05F1.10, C27H5.2, kin-32, tbc-7, ehs-1, ftt-2, rbg-1, F19B10.1, Y37D8A.3, ajm-1, F09A5.2, vhp-1, Y48G1C.6, D1086.5, Y48C3A.20, smrc-1, hbl-1, hum-8, pab-2, egl-15, unc-43,
dmsr-7, M01H9.3, R09B5.11, ntfc-1, ain-1, F36A2.2, sup-26, mys-1, rsp-7, ZC487.1, shn-1, osm-8, lin-12, lpin-1, B0228.7, C23F12.4, sec-16A.1, chts-1, hst-3.1, bath-38, unc-34, bca-1, K10D11.5, mup-2, clec-64,
eif-2Bepsilon, H42K12.3, jmjc-1, K10C3.5, dpy-10, sgca-1, rabs-5, cebp-1, sec-61.A, ugt-59, flcn-1, F26G1.1, lin-36, glel-1, ZC328.3, snt-5, mel-11, cmk-1, zag-1, che-10, ckk-1, srr-4, let-4, atgp-1, dpy-23,
sams-2, gtf-2F1, wshc-5, svh-1, nssp-72, slc-25A51, tlp-1, top-1, F52G3.5, rsd-2, C09G1.4, egl-27, aakg-1, ttyh-1, pld-1, F53C11.5, C34F6.1

Genes expressed here: enriched, WBPaper00036375; WBPaper00061651 (44):
- dmsr-1 (G-protein coupled receptor dmsr-1)
- pfn-1 (Profilin-1)
- erm-1 (Moesin/ezrin/radixin homolog 1)
- odr-2 (Homolog of Odr-2 (Two);Protein quiver;Protein sleepless)
- twk-49 (Potassium channel domain-containing protein)
- glb-23 (Globin domain-containing protein)
- pqn-18 (Prion-like-(Q/N-rich) domain-bearing protein 25;Prion-like-(Q/N-rich)-domain-bearing protein)
- F54G2.1 (BAI1-associated protein 3)
- gei-17 (E3 SUMO-protein ligase gei-17)
- max-1 (PH domain-containing protein)
- shw-3 (BTB domain-containing protein)
- npr-2 (G-protein coupled receptors family 1 profile domain-containing protein)
- pod-1 (Coronin-7)
- fbxl-3 (Putative RNA-binding protein EEED8.10)
- mec-19 (uncharacterized protein)
- T03F6.4 (F-box domain-containing protein)
- rilp-1 (RILP-like protein 1)
- lea-1 (Plant Late Embryo Abundant (LEA) related)
- hpo-28 (Major sperm protein)
- lec-2 (32 kDa GBP;Galectin)
- clp-1 (Calpain clp-1)
- npr-37 (G_PROTEIN_RECEP_F1_2 domain-containing protein)
- mig-10 (Abnormal cell migration protein 10)
- mec-10 (Degenerin mec-10)
- nlp-45 (Neuropeptide-Like Protein)
- F13E9.11 (uncharacterized protein)
- lin-39 (Homeobox protein lin-39)
- bicd-1 (Protein bicaudal D homolog)
- pes-7 (Calponin-homology (CH) domain-containing protein)
- del-1 (Amiloride-sensitive sodium channel subunit alpha;Degenerin del-1)
- F36A2.9 (Lipase_GDSL domain-containing protein;SGNH_hydro domain-containing protein)
- lntl-1 (LIN-24 (Twenty-four) Like)
- aqp-2 (Aquaporin-9)
- srh-74 (Serpentine Receptor, class H)
- cmd-1 (Calmodulin;EF-hand domain-containing protein)
- oig-8 (Ig-like domain-containing protein)
- kpc-1 (Furin-like protease kpc-1)
- dma-1 (LRRCT domain-containing protein)
- hmbx-1 (Homeobox-containing protein 1)
- arrd-25 (Arrestin C-terminal-like domain-containing protein)
- srab-9 (Serpentine Receptor, class AB (Class A-like))
- rin-1 (Protein kinase domain-containing protein;Protein sprint;Rab-GAP TBC domain-containing protein;SH2 domain-containing protein;TLDc domain-containing protein;VPS9 domain-containing protein)
- nlp-50 (Neuropeptide-Like Protein)
- snb-1 (Synaptobrevin-1)

Genes expressed here: enriched, WBPaper00036375; WBPaper00037950 (168):
acox-1.5, acs-14, agns-1, atic-1, B0507.9, C02F5.3, C03G6.17, C05D12.3, C05E11.6, C07A9.9, C08F11.13, C14C6.2, C16B8.3, C18H9.6, C23H3.9, C31H5.6, C33A12.4, C46G7.1, C50F4.1, cah-2, cccp-1, ccdc-47, cest-25, cic-1, clec-17,
clec-265, clec-42, col-101, cpr-5, cpr-9, cpt-4, cpx-1, crn-6, ctn-1, ctsa-1.2, ctsa-4.1, ctsa-4.2, cyp-35A2, D2085.7, D2096.10, dct-1, dod-3, dpy-27, ech-9, elo-2, emre-1, endu-2, F01D5.5, F31F7.1, F35F10.4,
F39G3.5, F46G11.4, F47B8.3, F52B11.2, F54B11.5, F56A11.5, fbxa-13, fbxa-14, fbxa-216, fbxa-24, flp-15, frm-8, glb-11, glb-25, gldi-9, glr-4, golg-4, gpc-2, gro-1, H20E11.3, har-1, his-72, hlh-11, ida-1, idhg-1,
ins-35, ipla-7, jnk-1, K01A11.1, K06H7.2, K08E7.6, K09F6.10, klf-1, kola-3, lmp-1, lron-3, M03C11.1, M176.5, mef-2, mtch-1, ndx-1, nfki-1, nhr-107, nhr-109, nhr-45, nhr-88, nipa-1, nipi-3, nlp-13, nlp-18,
nlp-40, nlt-1, npr-43, num-1, pab-1, pals-23, parg-1, pdl-1, pho-4, pmp-1, R02F2.1, R08E3.3, R10E4.1, R12E2.11, R151.1, rab-3, rgs-4, ric-19, rsp-1, sec-61.B, skr-19, snb-2, snt-4, spp-18, spp-8,
sto-4, strt-10, sysm-1, T04F8.3, T16G1.4, T16G1.7, T19D12.4, T19D7.6, T23G7.2, tag-10, tbc-8, tes-1, tif-1A, tir-1, tmem-135, tmie-1, tre-2, ttr-23, twk-8, unc-103, unc-14, unc-26, unc-83, unc-98, W02G9.4,
W03G11.4, W04B5.3, xpo-1, Y113G7B.11, Y116F11A.6, Y41D4B.18, Y47H9C.1, Y48G9A.7, Y49E10.18, Y51H4A.25, Y54G11A.4, Y71G10AR.4, Y71H2B.4, Y71H2B.5, Y82E9BR.17, ZK673.1, zmp-2, ztf-7

Genes expressed here: enriched, WBPaper00036375; WBPaper00037950; WBPaper00061651 (25):
cal-4, chdp-1, cnb-1, cpna-4, deg-3, des-2, DH11.5, egl-46, hpo-30, kcnl-4, kin-1, lgc-12, mec-17, mec-3, msa-1, ric-4, snt-6, sup-1, T14B1.1, T19D12.6, T23F2.3, tmem-132, tpan-1, valv-1, zig-1

Genes expressed here: enriched, WBPaper00037950 (675):
M03F8.6 copz-1 mlc-5 skr-5 flp-22 nduf-11 C53C11.2 ugt-18 btb-16 Y65B4BR.1 mtm-6 W02C12.2 W08F4.11 R07E3.4 C45E5.1 tofu-5 spp-2 nxnr-1 ins-7 ZK1320.2 tnc-2 F26F12.8 dod-22 aqp-8 tbb-6
C09E9.1 B0495.7 strm-1 mdt-31 vhl-1 R10E4.9 gclm-1 F22F4.4 egl-21 ZK632.4 rae-1 H23N18.6 prmt-7 rpl-11.2 nlp-12 egas-4 ndub-5 glrx-21 csq-1 hrpk-1 F54F12.2 F46F2.3 mrps-33 C46C2.2 C45G9.12
vab-8 H20E11.1 ent-4 tsp-4 Y38A10A.7 col-147 F55B12.10 baf-1 Y69A2AL.2 C33A12.3 nduf-7 W09G12.10 unc-119 F28B3.6 Y104H12D.2 Y37D8A.16 cdr-2 T21D12.14 F42A10.6 elp-1 C47E12.2 asm-2 C17H12.6 nlp-4 grwd-1
hprt-1 F58F9.3 rab-35 C18D4.4 clec-36 spp-25 fem-1 C25F9.10 pfd-2 nssp-65 dohh-1 rpb-10 nssp-12 hmg-11 Y49G5A.1 Y41C4A.12 lec-4 elt-7 hot-6 asp-5 svct-1 ngp-1 M04C9.3 C44H9.5 lsm-7
phat-7 nmt-1 Y43C5A.3 W09C5.1 T10B10.8 spi-2 clec-258 cdd-1 Y32F6A.5 B0457.6 C54D10.13 eef-1G Y43C5A.2 C51E3.10 fis-2 T10F2.5 feh-1 pho-9 lars-1 F55B11.4 fat-4 arv-1 lipl-2 ZC412.10 wdr-83
rpl-14 fbxa-63 rps-5 C25E10.13 nhr-108 Y54E5A.5 nhr-31 phat-6 C26C6.10 pat-3 K10B2.4 hot-5 mrpl-48 F47B10.5 elo-6 T19D12.2 fbxa-37 F17B5.8 gst-27 inx-16 aqp-1 dod-24 bra-1 F35F10.7 F10G2.1
mlc-3 Y54F10AR.2 Y32F6B.1 F44E2.6 K09H9.5 Y54F10AM.6 T21H3.1 str-7 ZC449.2 col-176 fkb-4 T20D4.11 ttr-17 rps-13 pqn-68 pat-10 erp-44.2 F46G10.1 ndub-10 vps-25 cpg-18 pho-1 F12A10.1 rpl-4 rps-14
nlp-17 cal-8 F42H10.6 F35F10.13 nspg-9 C36C5.14 hsp-17 ZK353.10 T20D4.10 H14E04.3 F22B8.7 nssp-15 F59A2.5 nlp-80 set-30 C27D9.2 tbc-1 F45H10.2 Y47D3A.20 zip-10 mrpl-17 C16C10.4 coa-3 acp-7 F46C5.2
C18A11.1 cpr-3 F08B4.3 lmtr-5 C34F6.11 F22F1.3 nlp-10 ets-10 phip-1 sms-3 pals-17 drr-1 pals-18 C05D9.9 pals-25 F55A11.6 cyn-11 K08E4.2 nlp-66 soem-1 ttr-27 K03D3.2 rnf-121 tbce-1 fbxa-54
abhd-3.2 nhr-97 B0281.3 nduf-5 dhhc-3 dnj-23 fbxa-76 C07E3.9 atg-16.2 rps-16 rps-20 Y106G6H.8 fbxa-21 nlp-11 gda-1 C11D2.7 T06F4.1 vem-1 Y47H9C.8 fbxa-105 T23F4.2 D1022.4 cfap-20 F10E7.5 Y41E3.22
gsr-1 T20G5.9 rps-28 drn-1 C17E4.11 ZK899.7 T19A6.1 VZK822L.2 toh-1 C14A4.6 adah-1 nssp-60 ttll-5 ZC190.4 ZK1067.4 rhi-1 ostf-4 ttr-8 fil-2 nlp-15 rga-1 C34C12.8 vab-9 Y62E10A.13 E04F6.9
copd-1 F45E12.5 ndua-1 ttx-7 Y43F8C.13 natb-1 tftc-1 T19C4.5 nhr-137 cri-3 sel-9 tsp-1 rab-39 F44E2.9 R02F11.1 phat-3 F59A7.2 F48C5.2 fnta-1 fbxa-6 ztf-18 ins-11 F58E2.2 oig-3 rnr-2
sqv-8 vps-28 ZK673.2 C44B11.6 F38A6.5 C01G10.5 elmd-1 algn-7 F53C3.6 irg-4 ntl-3 pxd-1 rplp-0 nspg-7.1 paxt-1 D2007.1 gst-6 prel-1 F22E5.1 ttr-37 dph-5 hmgs-1 tag-120 nssp-19 F30A10.9
K02G10.5 R11G10.3 tbcc-1 cdr-6 T21D12.12 C08E8.4 ven-1 glb-18 F49F1.5 C46F2.1 nssp-63 C06B8.2 pdi-1 gcy-12 nspg-14 mrpl-53 ZK1307.3 Y39G8B.9 mmcm-1 glc-4 Y46G5A.20 vha-6 D1007.4 R10H10.3 nstp-10
mec-7 C37A5.11 tpra-1 dyrb-1 his-71 ZK669.3 R151.10 hrg-1 ral-1 mrpl-34 ulp-4 F59D12.2 ZK1320.3 moc-2 ttr-22 K10D3.6 moma-1 nlp-7 C29F3.7 C04H4.1 K11H3.5 T10B10.4 rps-3 nuo-2 hsp-12.6
spp-31 F09E5.3 pyk-2 scpl-1 pghm-1 glrx-22 clec-60 cbp-2 fat-3 let-522 W09G12.9 znf-593 marc-4 scrm-4 F10E7.9 nobh-1 elo-9 flp-18 Y71H2AL.2 odr-8 hif-1 F53F4.16 cep-1 nssp-45 C26E1.2
nssp-20 T28A11.19 F35E12.6 F47B8.2 rpb-3 gpd-3 Y43F4B.10 bca-2 C34C12.6 C25G4.2 C54D10.3 R12G8.1 T26H5.10 tsct-1 ubc-16 F35C11.7 C46H11.10 exc-13 T12A7.2 Y54F10BM.6 nssp-23 ttr-54 nuaf-1 pals-19 T13C5.3
bus-6 mpz-5 C50B8.4 ocrl-1 tmed-10 AH9.6 R11D1.13 dhs-12 K02A6.3 alp-1 hgo-1 ubl-5 ZK1128.7 T10G3.1 ikb-1 nfs-1 mrpl-13 snrp-3 pelo-1 cest-13 col-137 nspb-12 C17H12.8 tsp-21 ZK1067.3
Y54F10AR.1 C32H11.4 C03D6.1 clc-26 flp-5 F01D5.1 Y37F4.7 Y37D8A.6 cpz-2 T06E6.10 fbxa-59 dcs-1 asp-3 B0205.13 B0546.4 C31H5.4 Y32F6A.4 sec-22 toc-1 ave-1 C25H3.14 T23B3.2 ndua-12 him-4 C53C7.5
C15C8.7 glam-1 srv-36 gst-3 F35E12.9 mrps-24 cat-4 F28B3.10 F52E1.14 ooc-5 E02C12.6 Y9C9A.8 lec-6 ndk-1 set-27 nssp-67 Y50D4B.1 F59F3.6 nspg-6 M60.4 tmed-4 lsm-5 eef-1B.2 rpl-12 Y38H6C.23
rpoa-12 argk-1 ahsa-1 cytb-5.2 D1014.4 nssp-82 F09E10.7 Y73B6BL.27 T10B5.7 nssp-52 C08G5.7 C49C3.8 cisd-1 phat-8 mrpl-12 vha-4 math-15 F31D4.2 clec-65 F09B12.3 Y22D7AL.6 pyk-1 clc-15 W02D7.11 C25H3.10
H10D18.5 egal-1 C25F9.11 T25D10.1 lec-9 gst-7 clec-50 pals-22 clec-165 C41G7.8 asah-1 F36G3.2 T05E7.1 spig-13 spcs-1 mel-26 Y54G2A.52 Y69E1A.5 C34D10.1 ZK154.4 nspg-12 F55C10.5 F10E9.12 sshk-1 gst-1
col-160 sup-10 R12B2.2 Y71H2AM.11 apc-11 W02D3.12 mce-1 unc-129 ttr-48 nuo-4 aex-6 C46F11.6 slc-25A18.1 R07C12.2 unc-1 pnk-1 hap-1 rotr-1 rplp-1 crim-1 fbxa-65 C27A2.8 B0024.4 irg-5 eef-2
R07G3.8 col-146 F38A1.9 T01C1.4 C23H5.8 T20D4.12 flp-24 tag-267 F09E5.11 F32D8.5 gphr-2 F23D12.7 lipt-1 acbp-8 lys-2 T19C3.3 clec-85 chch-3 cth-1 clc-24 C49A1.10 F21C10.9 C46F11.5 hum-5 srz-56
nlp-79 inx-15 znf-622 elo-5 Y44A6D.3 fil-1 ugt-22 mpc-2 T20B12.7 srw-86 F42C5.9 flp-9 Y44A6D.7 isp-1 hint-1 prdx-3 rps-17 D1054.8 W09G3.6 C36C5.12 nhr-20 clec-7 C36C5.15 Y22D7AL.15 rgs-7
sgk-1 K04F1.9 mff-1 lir-3 ugt-58 asah-2 B0507.2 clec-160 bcl-7 cnc-2 ndua-5 nuo-6 otub-1 F37B12.3 D1086.2 marb-1 ugtp-1 arl-5 ndua-13 gfi-1 fbxa-61 hmit-1.3 W03C9.5 pgal-1 nssp-4
zipt-13 exos-9 F28H7.3 col-90 W02A2.9 asp-2 nssp-53 rpl-17 F58H1.7 maoc-1 sdz-24 Y110A2AL.3 F57G8.7 exh-1 F31D4.8 his-35 unc-97 nduf-9 F59B1.8 txt-14 str-174 C11D2.4 Y53G8AL.4 T20B3.14 R01H2.7

Genes expressed here: enriched, WBPaper00037950; WBPaper00061651 (11):
- C03A3.1 (TMEM135_C_rich domain-containing protein;uncharacterized protein)
- C44H4.8 (uncharacterized protein)
- E04D5.4 (ShKT domain-containing protein)
- F15G9.1 (Suppressor protein SRP40)
- F49H12.4 (uncharacterized protein)
- flp-14 (KHEYLRF-amide 4)
- hot-4 (Homolog of Odr-2 (Two))
- nssp-3 (Neuropeptide-Like Protein)
- T05C12.11 (uncharacterized protein)
- Y48G10A.6 (uncharacterized protein)
- ZK813.4 (PARP catalytic domain-containing protein)

Genes expressed here: enriched, WBPaper00061651 (58):
kxd-1, glb-16, tba-1, F07H5.3, exl-1, T05F1.8, F43C11.1, inso-1, unc-68, tns-1, tax-6, srlf-27, glb-9, Y17D7B.7, ser-2, ZC247.1, glr-8, F21F3.7, F32B4.5, M01H9.4, F49H12.3, linc-45, flp-4, cas-1, npr-7,
F31A9.2, dur-1, act-4, C45B11.6, ceh-18, unc-24, Y51H7C.3, C06C3.3, ver-4, linc-11, B0379.1, kcnl-1, M01H9.10, E02A10.3, gbb-2, C08G5.6, unc-58, C46C11.3, D2023.3, C01G5.25, F36H9.7, H37A05.4, ddn-1, K07C10.3, nssp-40,
pcbd-1, hum-2, Y75B8A.44, glb-24, linc-25, dhrr-1, linc-40, acp-2

Further genes annotated to more specific terms (126):
acr-17, acr-24, aman-3, apx-1, aqp-6, bgnt-1.2, C05D10.4, C06C3.4, C07E3.10, C45B11.7, catp-8, ceh-20, ceh-21, ceh-30, ceh-39, ceh-41, ceh-44, ceh-74, ceh-82, ceh-88, ceh-89, cex-2, cgh-1, col-115, coq-8,
cpb-3, cpg-23, cyp-43A1, D1022.9, dcr-1, ddr-1, decr-1.3, del-2, dhs-18, dop-3, dsc-1, eat-4, F11E6.6, F13B9.10, F16B3.3, F19D8.2, F20D6.8, F22F7.8, F32B5.2, F35D11.1, F49D11.3, F49D11.4, F49E10.4, F52H2.3, F58A6.2,
fbxc-41, fmil-1, frpr-12, gab-1, gcy-37, glb-13, H10D18.6, idpa-1, inpp-5K, inx-12, K02D3.2, K08F8.7, lgc-30, lgc-37, lgc-40, lgc-41, lgc-42, lgc-53, lge-1, linc-15, M03A1.8, M03E7.1, mct-3, mec-6, mec-9,
mir-124, mps-1, mtd-1, nhr-111, nlg-1, nlp-58, npr-6, nssp-11, nssp-56, ntr-2, nyn-3, ocr-2, octr-1, osm-9, paqr-3, pezo-1, pup-3, rab-10, rabr-2, rbm-39, rsp-3, rsp-6, set-2, spp-11, sprr-2,
srab-12, srg-69, sul-3, T05C12.1, T28D9.16, trpa-1, twk-12, twk-14, tyra-3, unc-32, unc-7, vpat-1, wrt-9, Y102E9.6, Y113G7A.14, Y17D7C.9, Y22D7AR.3, Y39A3B.1, Y40B10A.9, Y45F3A.5, Y50E8A.12, Y51H7BR.8, Y73B6BL.270, Y82E9BL.18, ZC449.8,
ztf-11

Structure: PVD
Neuron class of two interneurons with cell bodies situated laterally in the posterior body.
Identifier: WBbt:0006831
Parent terms: is a interneuron; is a mechanosensory neuron
Child terms with annotated genes: PVDR (109); PVDL (279)
